GO term: VCP-NPL4-UFD1 AAA ATPase complex
Species: Sus scrofa
Database: Gene Ontology annotations
Description: A multiprotein ATPase complex required for the efficient dislocation of ER-lumenal degradation substrates, and their subsequent proteolysis by the proteasome. In budding yeast, this complex includes Cdc48p, Npl4p and Ufd1p proteins. In mammals, this complex includes a hexamer of VCP/p97 (a cytosolic ATPase) and trimers of each of its cofactors UFD1L and NPL4 (NPLOC4) (e.g. a 6:3:3 stoichiometry).
Identifier: GO:0034098
Synonyms: p97-Ufd1-Npl4 complex
Parent terms: is a membrane protein complex; is a endoplasmic reticulum protein-containing complex; part of endoplasmic reticulum membrane
Aspect: cellular component
Evidence codes: IBA biological aspect of ancestor; IEA electronic annotation

Genes annotated directly (6):
- NPLOC4 (NPL4 homolog, ubiquitin recognition factor): part of, IBA; IEA
- AFG2B (AFG2 AAA ATPase homolog B): part of, IBA
- UFD1 (ubiquitin recognition factor in ER associated degradation 1): part of, IEA
- RNF125 (ring finger protein 125): part of, IBA; IEA
- VCP (valosin containing protein): part of, IBA; IEA
- FAF2 (Fas associated factor family member 2): part of, IEA
